# Dehydration

Organism: Rattus norvegicus
Source: Rat Genome Database disease ontology annotations
Evidence codes: IEP expression pattern; ISO sequence orthology

The condition that results from excessive loss of water from a living organism.

Genes annotated directly (18):
- Tsc1 (TSC complex subunit 1): ISO from ClinVar PMID:25741868
- Npy1r (neuropeptide Y receptor Y1): IEP PMID:16728491
- Dmd (dystrophin): IEP PMID:9858364
- Ywhaz (tyrosine 3-monooxygenase/tryptophan 5-monooxygenase activation protein, zeta): IEP PMID:17927670
- Oxt (oxytocin/neurophysin I prepropeptide): IEP PMID:17393298
- Hap1 (huntingtin-associated protein 1): ISO PMID:11971876
- Cyp11b3 (cytochrome P450, family 11, subfamily b, polypeptide 3): ISO from ClinVar PMID:12788848
- Cftr (CF transmembrane conductance regulator): ISO from ClinVar PMID:1284541
- Cacna1a (calcium voltage-gated channel subunit alpha1 A): ISO from ClinVar PMID:25741868
- Ivd (isovaleryl-CoA dehydrogenase): ISO from ClinVar PMID:25741868
- Pcsk1n (proprotein convertase subtilisin/kexin type 1 inhibitor): IEP PMID:17412804
- Cyp21a1 (cytochrome P450, family 21, subfamily a, polypeptide 1): ISO from ClinVar PMID:25741868
- Avp (arginine vasopressin): IEP PMID:17393298; ISO from CTD PMID:2554359
- Pcsk1 (proprotein convertase subtilisin/kexin type 1): IEP PMID:12411741
- Nos1 (nitric oxide synthase 1): IEP PMID:16052497
- Pdia3 (protein disulfide isomerase family A, member 3): IEP PMID:17412804
- Atp6v0a4 (ATPase H+ transporting V0 subunit a4): ISO from ClinVar PMID:12414817
- P2ry2 (purinergic receptor P2Y2): IEP PMID:15687250

Identifier: DOID:9007993
Synonyms: Water Stress
Parent terms: is a Water-Electrolyte Imbalance; is a Pathologic Processes
